Therapeutic Target Database, discontinued target

Drugs by highest clinical status
Discontinued in Phase 2: Tridolgosir (inhibitor)

Function: Catalyzes the first committed step in the biosynthesis of complex N-glycans. It controls conversion of high mannose to complex N-glycans; the final hydrolytic step in the N-glycan maturation pathway.
EC number: EC 3.2.1.114
Class: Glycosylase
Synonyms: Mannosyloligosaccharide 1,31,6alphamannosidase; Mannosidase alpha class 2A member 1; Man II; MAN2A1; Alphamannosidase 2; AMan II
Gene: MAN2A1
Target: Golgi alpha-mannosidase II (MAN2A1)
